Organism: Danio rerio
Source: FishEnrichr library Phenotype GeneRIF Predicted zscore
Set type: genes predicted for the term from their co-expression with genes already linked to it

Genes (81):
- ahctf1 (AT-hook containing transcription factor 1)
- ajuba (ajuba LIM protein)
- and1 (actinodin1)
- and2 (actinodin2)
- apela (apelin receptor early endogenous ligand)
- aqp3a (aquaporin 3a)
- arf5 (ADP-ribosylation factor 5)
- aspm (assembly factor for spindle microtubules)
- aurka (aurora kinase A)
- brca2 (BRCA2 DNA repair associated)
- ccnd1 (cyclin D1)
- cd2ap (CD2 associated protein)
- cdh1 (cadherin 1, type 1, E-cadherin (epithelial))
- cdt1 (chromatin licensing and DNA replication factor 1)
- cdx4 (caudal type homeobox 4)
- cemip2 (cell migration inducing hyaluronidase 2)
- col1a1a (collagen, type I, alpha 1a)
- creb3l2 (cAMP responsive element binding protein 3 like 2)
- ctcf (CCCTC-binding factor (zinc finger protein))
- ctnna1 (catenin alpha 1)
- cyp26a1 (cytochrome P450 family 26 subfamily A member 1)
- ddx39ab (DExD-box helicase 39Ab)
- dlx3b (distal-less homeobox 3b)
- dpy30 (dpy-30 histone methyltransferase complex regulatory subunit)
- dtl (denticleless E3 ubiquitin protein ligase adapter)
- dvl2 (dishevelled segment polarity protein 2)
- elavl1a (ELAV like RNA binding protein 1a)
- epcam (epithelial cell adhesion molecule)
- esco2 (establishment of sister chromatid cohesion N-acetyltransferase 2)
- fbl (fibrillarin rRNA 2'-O-methyltransferase)
- fgf10a (fibroblast growth factor 10a)
- fgfr1a (fibroblast growth factor receptor 1a)
- fzd7b (frizzled class receptor 7b)
- gata2a (GATA binding protein 2a)
- gpc4 (glypican 4)
- gspt1l (G1 to S phase transition 1, like)
- her7 (hairy and enhancer of split related-7)
- hmmr (hyaluronan mediated motility receptor)
- hspb1 (heat shock protein family B (small) member 1)
- ism1 (isthmin 1)
- itga6b (integrin subunit alpha 6b)
- itgav (integrin subunit alpha V)
- jupa (junction plakoglobin a)
- kif11 (kinesin family member 11)
- kremen1 (kringle containing transmembrane protein 1)
- metap2b (methionyl aminopeptidase 2b)
- mmp14a (matrix metallopeptidase 14a (membrane-inserted))
- myh9a (myosin, heavy chain 9a, non-muscle)
- ncapd2 (non-SMC condensin I complex, subunit D2)
- ncaph (non-SMC condensin I complex, subunit H)
- net1 (neuroepithelial cell transforming 1)
- nop10 (NOP10 ribonucleoprotein homolog (yeast))
- nucleolin (nucleolin multifunctional protein)
- nus1 (NUS1 dehydrodolichyl diphosphate synthase subunit)
- pak4 (p21 protein (Cdc42/Rac)-activated kinase 4)
- pard6gb (par-6 family cell polarity regulator gamma b)
- plxnb2a.1 (plexin b2a, tandem duplicate 1)
- prdm5 (PR domain containing 5)
- prmt6 (protein arginine methyltransferase 6)
- rac1a (Rac family small GTPase 1a)
- racgap1 (Rac GTPase activating protein 1)
- rarab (retinoic acid receptor, alpha b)
- rbpja (recombination signal binding protein for immunoglobulin kappa J region a)
- ror2 (receptor tyrosine kinase-like orphan receptor 2)
- ryk (receptor like tyrosine kinase)
- sall4 (spalt-like transcription factor 4)
- sass6 (SAS-6 centriolar assembly protein)
- sfrp1a (secreted frizzled-related protein 1a)
- snai1a (snail family zinc finger 1a)
- snu13b (SNU13 homolog, small nuclear ribonucleoprotein b (U4/U6.U5))
- ssrp1a (structure specific recognition protein 1a)
- st14a (ST14 transmembrane serine protease matriptase a)
- tbx16 (T-box transcription factor 16)
- tmprss4a (transmembrane serine protease 4a)
- tnpo2a (transportin 2a)
- top2a (DNA topoisomerase II alpha)
- tp63 (tumor protein p63)
- twist3 (twist3)
- wdr43 (WD repeat domain 43)
- wls (Wnt ligand secretion mediator)
- yap1 (Yes1 associated transcriptional regulator)

Gene set: semicircular canal morphogenesis
